Set: dorsal spiriform nucleus
Species: Mus musculus
Database: Enrichr library Allen Brain Atlas
Set type: genes expressed above or below the brain average in a brain structure
Resource: http://www.brain-map.org/

Up-regulated or higher (301):
1700024G13Rik, Abcc4, Ackr5, Adgrf5, Adra2c, Agbl3, Agxt2, Ak7, Akap14, Akna, Aldob, Alpi, Ankrd1, Ankrd23, Ano1, Apoe, Aqp4, Axin2, Bbox1, Bdh2, Btg4, Btn2a2, C11ORF88, C15ORF26, C1ORF189,
C1ORF192, C2ORF61, C4ORF33, C9ORF117, C9ORF9, Ca9, Capsl, Ca3, Catsper3, Ccar1, Ccdc180, Ccl17, Ccl24, Ccl25, Ccnl1, Cdh20, Cdhr4, Cfi, Cga, Chchd4, Chrna3, Chrnb3, Clec12a, Cnmd, Cnst,
Col5a3, Col6a6, Colec10, Cr1l, Cspp1, Csrp2, Ctsc, Cxcr1, CXORF23, CYP21A2, Dalrd3, Dbx1, Dcaf13, Dcdc5, Dennd2b, Dnai3, Dnaja4, Dnajb13, Dnajc3, Dnajc9, Dnali1, Dnase1, Dntt, Dpp4, Dync2h1,
Dynlrb2, Eef2kmt, Efhc1, Elfn1, Enkur, F2r, Fabp7, Fads2, Fam167b, Fam169a, Fcgrt, Ffar2, Fgfbp1, Fhad1, Frmpd2, Fxyd3, Fzd7, Gata5, Ggcx, Gja4, Gja5, Gnai3, Gnat2, Got1l1, Gp1bb,
Gpr151, Gpr179, Gpr55, Gpr75, Gprc5a, Grin2d, Grin3a, Gsx2, Gucy2c, Hc, Hephl1, Hgd, Hif3a, Hipk1, Hk2, Hpse2, Hsd17b12, Htr4, Ifitm3, Il17d, Il4i1, Inhbe, Inmt, Insl6, Iqcg,
Iqub, Irx2, Itm2b, Kctd8, Kif13a, Kif9, Kiss1r, Klhl34, Klk12, Klk14, Klrb1, Kremen1, Krtdap, Lbr, Lctl, Lefty2, Lman1l, LOC730159, Lpar1, Lrch2, Lrrc10, Lrrc3b, Lrrc46, Ly6g5b, Magee2,
Mall, Maoa, Marchf1, Meig1, Mfsd1, Mgat4c, MGC50722, Mlf1, Mmut, Mpzl3, Mrgprg, Mrpl33, Mrpl41, Ms4a8a, Mtnr1b, Musk, Myo1h, Necab3, Nfkb2, Nlrc5, Noxo1, Npr1, Npr2, Nptx2, Ntsr2,
Obi1, Odad2, Or11h6, Id3, Or4q3, Or6n1, Paox, Papss2, Patz1, Pax3, Pbk, Pcdhb5, Pcgf5, Pde6c, Pdia2, Pdia4, Pilra, Pkd1l1, Pkib, Pla2g4f, Pla2g6, Plcb2, Plekhb1, Plin1, Pltp,
Pm20d2, Pnp, Popdc2, Pot1a, Ppil6, Ppm1n, Ppp1r11, Prdx6, Prelp, Prg2, Prkcq, Prpf3, Prss35, Prss45, Ptcra, Ptpdc1, Pyy, Rapgef6, Rassf1, Rfx6, Rgma, Rnase9, Rnf111, Robo1, Rras,
Rxfp2, Samd11, Saxo4, Saxo6, Sdc2, Sema3d, Serp1, Serpinf2, Slc10a2, Slc16a3, Slc24a1, Slc25a41, Slc25a42, Slc30a8, Slc39a11, Slc67a1, Slc6a12, Slc7a11, Lat2, Smad5, Smarcd1, Smyd3, Sorbs3, Spaca7, Spdef,
Spp2, Sspo, St18, Stag2, Stk32b, Stk33, Stxbp4, Sulf1, Susd2, Syk, Syt15, Tac2, Tbc1d25, Tcf7l2, Tctn2, Tdrd1, Tekt1, Tgm6, Tlcd2, Tlr9, Tm4sf1, Tmed1, Tmem176b, Tmem179b, Tmem229a,
Tmem54, Tmem67, Trpm1, Tst, Ttc16, Ttc27, Ttc29, Ttc36, Ttc4, Ttll9, Ubqlnl, Ugt2a2, Ugt3a1, Ulk4, Usp53, Wfikkn2, Wif1, Wrn, Wwtr1, Zfp689, Zfyve21, Zkscan17, Zmym4, ZNF384, ZNF726,
Zp3

Down-regulated or lower (300):
Abcc1, Abcf1, Acads, Acadvl, Adam2, Adrm1, Alpk2, AMELY, Amz1, Ankmy2, Ankrd49, Ap4b1, Apbb2, Aplf, Apom, Arfip1, Arhgef9, Aspdh, Atg10, Atpaf1, B3gnt8, Bax, Bckdk, Bid, Bmal2,
Bmper, Brd3, Brix1, C1ORF68, C1qtnf12, C21ORF59, C2ORF72, C3ORF38, C5ORF22, C9ORF16, Camsap3, Casp14, Cavin2, Cby3, Ccdc14, Cckar, Cd1d1, Cd302, Cd8b1, Cdc42ep1, Cdcp2, Cdyl, Ceacam1, Cep290, Cep350,
Chpf, Cib3, Clip4, Cndp2, Cntnap1, Col4a2, Col9a1, Commd3, Cops8, Cox11, Crem, Crispld2, Csf3, Csnk2b, Csrnp1, Ctf1, Cth, Cxcl16, CYP4F8, Dach1, Dcaf10, Det1, Dexi, Dlx1, Dmrt1,
Gpt, Dpf2, Duoxa1, Dus1l, Dvl2, Eefsec, Ehd2, Entpd6, Entr1, Erbb2, Ercc4, Etaa1, Evx2, Exosc6, Ezr, Fam162a, Fam199x, Far2, Fat1, Fbf1, Fbln5, Fbxl9, Fgf9, Fkbp8, Galk1,
Galnt11, Gdf2, Get3, Gfi1b, Glis1, Gnmt, Gpatch1, Gpatch3, Gpx6, Grm1, Grm8, Gsdma, Gstm5, Gtf2f2, Gtf2h2, Hadha, Hapln4, Hax1, Hcn1, Hsd17b13, Htr6, Htra1, Iapp, Ift74, Igf2bp3,
Il18bp, Il7, Itgad, Itgb3, Jrk, Kash5, Kcne5, Kcnh3, Kcnh5, Kif2c, Kmt5c, Krt23, Krt7, Krtcap2, Larp7, Lcmt1, Lgals2, Lias, Lipc, Lox, Lrfn4, Lsm2, Lsm4, Ly96, Map3k13,
Mdc1, Mei1, Met, Metap2, Metrnl, Mettl6, Mical2, Mpg, Mrpl12, Mrps12, Mrps18b, Mrps35, Msln, Mtf1, Myh4, Myo1c, Naa10, Nab2, Nasp, Nfasc, Nfil3, Nfu1, Niban1, Nipbl, Nmrk1,
Noazfp, Nog, Nsun5, Nuak1, Nudt21, Nxph4, Oaz2, Odf2l, Os9, Osbpl6, Otol1, Oxtr, P4ha2, Paics, Parp14, Pcdhb12, Pcmtd1, Pex11a, Phtf1, Pipox, Pold4, Rbp7, Polr3a, Ppl, Ppm1j,
Ppp1r9b, Prelid3a, Prkci, Rax, Procr, Proz, Prph, Prr3, Prrg4, Psmd9, Ptpn22, Pyroxd1, Qtman, Rab7b, Ranbp3, Rap2c, Rarres1, Rasgef1c, Rbck1, Riok2, Ripk2, Rnd3, Rnpepl1, Rph3a, Rusc1,
Saa1, Sbsn, Scn11a, Scn4a, Sdf2l1, Sema4f, Septin1, Sertad1, Sgcd, Sirt3, Sirt5, Slc16a14, Slc16a6, Slc16a8, Slc17a5, Slc45a3, Slitrk5, Sms, Snrpb2, Xdh, Sost, Sox21, Srms, Sstr3, St6galnac6,
Stc1, Stn1, Tas2r146-ps1, Tbl3, Tbx15, Tbxas1, Tcaf2, Tceal9, Tcta, Tex22, Tgif1, Thg1l, Timd4, Tipin, Tle6, Tlr8, Tmc2, Tmem101, Tmem140, Tmem147, Tmt1a, Tnf, Tnfrsf12a, Tnn, Trappc1,
Trappc2l, Trim54, Trmt5, Trpm2, Tssc4, Txlna, Txn1, Txnl4a, Ube2f, Usp26, Usp48, Vcpip1, Vps4a, Vsnl1, Wdr11, Zcchc4, Zfat, Zfp143, Zfp750, Zic4, ZNF184, ZNF613, Znhit1, Zranb3, Zyx
